SB220025
Homo sapiens, DSigDB

Evidence: kinase inhibitor profiling, RBC panel

Targets (5):
- NLK (nemo like kinase): 12.1% of control activity at 0.5uM
- MAPK14 (mitogen-activated protein kinase 14): 13.08% of control activity at 0.5uM
- CSNK1E (casein kinase 1 epsilon): 2.39% of control activity at 0.5uM
- CSNK1D (casein kinase 1 delta): 1.25% of control activity at 0.5uM
- CSNK1A1 (casein kinase 1 alpha 1): 2.82% of control activity at 0.5uM
